respiratory growth: absent (part 4 of 4)
Saccharomyces cerevisiae S288C, Saccharomyces Genome Database phenotype annotations

Growth while utilizing a nonfermentable carbon source.

Child terms with annotated genes: respiratory growth: absent (glycerol) (178); respiratory growth: absent (ethanol | glycerol) (43); respiratory growth: absent (ethanol) (42); respiratory growth: absent (acetate) (5); respiratory growth: absent (lactate) (4); respiratory growth: absent (glycerol | lactate) (3); respiratory growth: absent (ethanol |-lactate) (1); respiratory growth: absent (2-hydroxypropanoic acid) (1); respiratory growth: absent (acetate | ethanol) (2); respiratory growth: absent (calcium dichloride | ethanol) (1); respiratory growth: absent (acetate | glycerol) (1); respiratory growth: absent (sodium acetate) (1)

Genes whose perturbation gives this phenotype, continued:
- ISA1 (Fe-binding Fe/S cluster assembly protein ISA1): null, systematic mutation set, glycerol carbon source PMID:11907266; null, large-scale survey, nonfermentable carbon source (2% glycerol) PMID:19300474; null, systematic mutation set, glycerol carbon source PMID:19751518; 2 more
- DMO1: null, systematic mutation set, nonfermentable carbon source PMID:32904421; null, systematic mutation set, nonfermentable carbon source, class I mutant in cytoduction screen; respiratory deficient before EtBr induced curing of mtDNA and  PMID:32904421
- CCM1: null, systematic mutation set, glycerol carbon source PMID:11907266; null, systematic mutation set, glycerol carbon source PMID:19751518; null, systematic mutation set, nonfermentable carbon source PMID:32904421; 1 more
- ATE1: null, systematic mutation set, glycerol carbon source PMID:19751518
- MRPL49: null, systematic mutation set, glycerol carbon source PMID:11907266; null, systematic mutation set, glycerol carbon source PMID:19751518; null, systematic mutation set, nonfermentable carbon source PMID:32904421; 1 more
- BUB3: null, systematic mutation set, nonfermentable carbon source PMID:32904421
- HTD2: null, systematic mutation set, glycerol carbon source PMID:11907266; null, systematic mutation set, glycerol carbon source PMID:19751518; null, systematic mutation set, nonfermentable carbon source PMID:32904421; 1 more
- COX14: null, classical genetics PMID:7797555; null, systematic mutation set, glycerol carbon source PMID:11907266
- MRPL17: null, systematic mutation set, glycerol carbon source PMID:11907266; null, systematic mutation set, glycerol carbon source PMID:19751518
- SOV1 (Sov1p): null, systematic mutation set, glycerol carbon source PMID:11907266; null, systematic mutation set, nonfermentable carbon source PMID:32904421; null, systematic mutation set, nonfermentable carbon source, class I mutant in cytoduction screen; respiratory deficient before EtBr induced curing of mtDNA and  PMID:32904421
- GRR1: null, systematic mutation set, glycerol carbon source PMID:11907266; null, systematic mutation set, nonfermentable carbon source PMID:32904421; null, systematic mutation set, nonfermentable carbon source, class I mutant in cytoduction screen; respiratory deficient before EtBr induced curing of mtDNA and  PMID:32904421
- TVP18: null, systematic mutation set, nonfermentable carbon source PMID:32904421
- TIM23: null, large-scale survey, nonfermentable carbon source (2% glycerol) PMID:19300474
- GPA1: null, systematic mutation set, nonfermentable carbon source, class III mutant in cytoduction screen; respiratory competent before EtBr induced curing of mtDNA cu PMID:32904421
- VMA1: null, systematic mutation set, glycerol carbon source PMID:11907266; null, systematic mutation set, glycerol carbon source PMID:19751518; null, systematic mutation set, nonfermentable carbon source PMID:32904421; 1 more
- COX23: null, classical genetics, nonfermentable carbon source (glycerol) PMID:10929718; null, large-scale survey, nonfermentable carbon source (2% glycerol) PMID:19300474; null, systematic mutation set, nonfermentable carbon source PMID:32904421; 1 more
- YOL162W: null, systematic mutation set, nonfermentable carbon source, class III mutant in cytoduction screen; respiratory competent before EtBr induced curing of mtDNA cu PMID:32904421
- AEP2: null, classical genetics, nonfermentable carbon source (glycerol) PMID:10929718; null, systematic mutation set, glycerol carbon source PMID:11907266; null, large-scale survey, nonfermentable carbon source (2% glycerol) PMID:19300474; 1 more
- CEM1: null, systematic mutation set, glycerol carbon source PMID:11907266; null, systematic mutation set, glycerol carbon source PMID:19751518; null, systematic mutation set, nonfermentable carbon source PMID:32904421
- MMM1: null, classical genetics, non-fermentable carbon source, unable to grow on media containing either glycerol as carbon source PMID:8089172; conditional, homozygous diploid, non-fermentable carbon source | elevated temperature (37°C), unable to grow on media containing either glycerol or lactate at the restrictive temperature but gro PMID:8089172; null, systematic mutation set, glycerol carbon source PMID:11907266; 1 more
- DPS1: null, systematic mutation set, glycerol carbon source PMID:19751518
- SLM5: null, systematic mutation set, glycerol carbon source PMID:11907266; null, systematic mutation set, glycerol carbon source PMID:19751518; null, systematic mutation set, nonfermentable carbon source PMID:32904421; 1 more
- IRC19: null, systematic mutation set, glycerol carbon source PMID:11907266; null, systematic mutation set, glycerol carbon source PMID:19751518
- RRG8: null, systematic mutation set, glycerol carbon source PMID:11907266; null, systematic mutation set, glycerol carbon source PMID:19751518; null, systematic mutation set, nonfermentable carbon source PMID:32904421; 1 more
- PEP3: null, systematic mutation set, glycerol carbon source PMID:11907266
- YJL175W: null, systematic mutation set, glycerol carbon source PMID:11907266
- TPD3: null, systematic mutation set, glycerol carbon source PMID:11907266; null, systematic mutation set, nonfermentable carbon source PMID:32904421; null, systematic mutation set, nonfermentable carbon source, class I mutant in cytoduction screen; respiratory deficient before EtBr induced curing of mtDNA and  PMID:32904421
- QCR7 (ubiquinol--cytochrome-c reductase subunit 7): null, systematic mutation set, glycerol carbon source PMID:11907266; null, systematic mutation set, glycerol carbon source PMID:19751518; null, systematic mutation set, nonfermentable carbon source PMID:32904421; 1 more
- DFR1 (dihydrofolate reductase): null, classical genetics PMID:1427091
- KGD1: null, classical genetics, media with ethanol, glycerol, glycerol with glutamate, glyce PMID:2503710; null, systematic mutation set, glycerol carbon source PMID:11907266; null, systematic mutation set, glycerol carbon source PMID:19751518
- RSM7: null, systematic mutation set, glycerol carbon source PMID:11907266; null, systematic mutation set, glycerol carbon source PMID:19751518; null, systematic mutation set, nonfermentable carbon source PMID:32904421; 1 more
- SPO7: null, systematic mutation set, glycerol carbon source PMID:19751518
- ADK1: null, systematic mutation set, glycerol carbon source PMID:11907266
- MRX1: null, systematic mutation set, glycerol carbon source PMID:11907266
- COX11: null, systematic mutation set, glycerol carbon source PMID:11907266; null, classical genetics, glycerol/ethanol PMID:16524911; null, classical genetics PMID:17430883; 3 more
- RIM9: null, systematic mutation set, nonfermentable carbon source PMID:32904421
- MRPL9: null, systematic mutation set, glycerol carbon source PMID:11907266; null, systematic mutation set, glycerol carbon source PMID:19751518; null, systematic mutation set, nonfermentable carbon source PMID:32904421; 1 more
- PET122: null, systematic mutation set, glycerol carbon source PMID:11907266; null, systematic mutation set, nonfermentable carbon source PMID:32904421; null, systematic mutation set, nonfermentable carbon source, class I mutant in cytoduction screen; respiratory deficient before EtBr induced curing of mtDNA and  PMID:32904421
- IMG1: null, classical genetics PMID:8771712; null, systematic mutation set, glycerol carbon source PMID:11907266; null, systematic mutation set, glycerol carbon source PMID:19751518; 1 more
- MZM1: null, large-scale survey, nonfermentable carbon source (2% glycerol) PMID:19300474; null, classical genetics, SC + 2% ethanol | nonpermissive temperature (37°C) PMID:26912632; null, systematic mutation set, nonfermentable carbon source PMID:32904421
- TIM54: null, classical genetics PMID:17893242
- MSD1: null, systematic mutation set, glycerol carbon source PMID:11907266; null, systematic mutation set, glycerol carbon source PMID:19751518; null, classical genetics, SC-Acetate PMID:35820270; 5 more
- CCS1 (copper chaperone CCS1): null, classical genetics, glycerol/ethanol PMID:18977757
- MRPS5: null, classical genetics, nonfermentable carbon source (glycerol) PMID:10929718; null, systematic mutation set, glycerol carbon source PMID:11907266; null, systematic mutation set, glycerol carbon source PMID:19751518; 2 more
- HTB2: null, systematic mutation set, nonfermentable carbon source PMID:32904421
- YMR084W: null, systematic mutation set, nonfermentable carbon source PMID:32904421
- BUG1: null, systematic mutation set, glycerol carbon source PMID:19751518
- YNL184C: null, systematic mutation set, glycerol carbon source PMID:11907266; null, systematic mutation set, nonfermentable carbon source PMID:32904421; null, systematic mutation set, nonfermentable carbon source, class I mutant in cytoduction screen; respiratory deficient before EtBr induced curing of mtDNA and  PMID:32904421
- SNF1: null, systematic mutation set, glycerol carbon source PMID:11907266; null, systematic mutation set, nonfermentable carbon source PMID:32904421; null, systematic mutation set, nonfermentable carbon source, class I mutant in cytoduction screen; respiratory deficient before EtBr induced curing of mtDNA and  PMID:32904421
- MSS18: null, systematic mutation set, glycerol carbon source PMID:11907266
- VPS20: null, systematic mutation set, glycerol carbon source PMID:19751518
- AIM33: null, systematic mutation set, glycerol carbon source PMID:19751518
- ATP23: null, classical genetics PMID:17135290; null, classical genetics PMID:17135288; null, systematic mutation set, glycerol carbon source PMID:19751518; 1 more
- ACT1: reduction of function, classical genetics, YPG PMID:18945676
- GAL1: null, systematic mutation set, nonfermentable carbon source, class III mutant in cytoduction screen; respiratory competent before EtBr induced curing of mtDNA cu PMID:32904421
- SCH9: null, classical genetics, non-fermentable carbon source, no growth on lactase and ethanol/glycerol plates, except for that due to rapidly accumulating sponta PMID:33901283; null, classical genetics, YP-EtOH/Glyc PMID:34695378
- SYO1: null, systematic mutation set, nonfermentable carbon source PMID:32904421
- STE4: null, systematic mutation set, nonfermentable carbon source, class III mutant in cytoduction screen; respiratory competent before EtBr induced curing of mtDNA cu PMID:32904421
- KHA1: null, systematic mutation set, nonfermentable carbon source, class III mutant in cytoduction screen; respiratory competent before EtBr induced curing of mtDNA cu PMID:32904421
- VRP1: null, large-scale survey, nonfermentable carbon source (2% glycerol) PMID:19300474; null, systematic mutation set, glycerol carbon source PMID:19751518
- COQ6: null, classical genetics PMID:10760477; null, systematic mutation set, glycerol carbon source PMID:11907266; null, systematic mutation set, nonfermentable carbon source PMID:32904421; 1 more
- MDJ1: null, systematic mutation set, glycerol carbon source PMID:11907266; null, systematic mutation set, glycerol carbon source PMID:19751518; null, systematic mutation set, nonfermentable carbon source PMID:32904421; 1 more
- MRP10 (mitochondrial 37S ribosomal protein mS37 MRP10): null, classical genetics PMID:9065385; null, systematic mutation set, glycerol carbon source PMID:11907266; null, systematic mutation set, glycerol carbon source PMID:19751518
- KAP123: null, systematic mutation set, nonfermentable carbon source PMID:32904421
- ATP25: null, systematic mutation set, glycerol carbon source PMID:11907266; null, large-scale survey, nonfermentable carbon source (2% glycerol) PMID:19300474; null, systematic mutation set, glycerol carbon source PMID:19751518; 2 more
- PEP7: null, systematic mutation set, glycerol carbon source PMID:11907266
- FBP1: null, systematic mutation set, glycerol carbon source PMID:11907266; null, systematic mutation set, nonfermentable carbon source PMID:32904421
- LPD1: null, systematic mutation set, glycerol carbon source PMID:11907266; null, systematic mutation set, nonfermentable carbon source PMID:32904421; null, systematic mutation set, nonfermentable carbon source, class I mutant in cytoduction screen; respiratory deficient before EtBr induced curing of mtDNA and  PMID:32904421
- SRF1: null, systematic mutation set, glycerol carbon source PMID:19751518
- CRD1: null, classical genetics, SC ethanol PMID:29866881
- GPB1: null, systematic mutation set, nonfermentable carbon source, class III mutant in cytoduction screen; respiratory competent before EtBr induced curing of mtDNA cu PMID:32904421
- UBX4: null, systematic mutation set, nonfermentable carbon source PMID:32904421
- RIP1: null, systematic mutation set, glycerol carbon source PMID:11907266; null, classical genetics PMID:1657998; null, systematic mutation set, glycerol carbon source PMID:19751518; 2 more
- YNR042W: null, systematic mutation set, glycerol carbon source PMID:11907266
- COQ8: null, classical genetics PMID:10760477; null, classical genetics, glycerol PMID:29194833; reduction of function, classical genetics, No growth on glycerol after four days; can be partially suppressed by second site mutation L237P or  PMID:32479562; 2 more
- YIL060W: null, systematic mutation set, glycerol carbon source PMID:11907266; null, classical genetics PMID:24360837
- ERG5: null, systematic mutation set, glycerol carbon source PMID:19751518
- RNR4: null, systematic mutation set, glycerol carbon source PMID:11907266; null, systematic mutation set, glycerol carbon source PMID:19751518; null, systematic mutation set, nonfermentable carbon source PMID:32904421; 1 more
- OCT1: null, systematic mutation set, glycerol carbon source PMID:11907266; null, systematic mutation set, glycerol carbon source PMID:19751518; null, systematic mutation set, nonfermentable carbon source PMID:32904421; 1 more
- tC(GCA)Q: reduction of function, classical genetics, 'glycerol growth' absent at both 28 and 37 °C PMID:15923375
- YIL014C-A (uncharacterized protein): null, systematic mutation set, glycerol carbon source PMID:11907266
- SHU2: null, systematic mutation set, nonfermentable carbon source PMID:32904421
- NAM2: null, systematic mutation set, glycerol carbon source PMID:11907266; null, systematic mutation set, glycerol carbon source PMID:19751518
- UGO1: null, systematic mutation set, nonfermentable carbon source PMID:32904421; null, systematic mutation set, nonfermentable carbon source, class I mutant in cytoduction screen; respiratory deficient before EtBr induced curing of mtDNA and  PMID:32904421
- SIR2: null, systematic mutation set, nonfermentable carbon source, class III mutant in cytoduction screen; respiratory competent before EtBr induced curing of mtDNA cu PMID:32904421
- MRPL24: null, classical genetics, nonfermentable carbon source (glycerol) PMID:10929718; null, systematic mutation set, glycerol carbon source PMID:11907266; null, systematic mutation set, glycerol carbon source PMID:19751518
- ATG18: null, classical genetics, minimal glycerol medium PMID:11536337
- MEF1: null, classical genetics, nonfermentable carbon source (ethanol/glycerol) PMID:1935960; reduction of function, classical genetics, nonfermentable carbon source (ethanol/glycerol) PMID:1935960; null, systematic mutation set, glycerol carbon source PMID:11907266; 1 more
- SWF1: null, systematic mutation set, nonfermentable carbon source, class III mutant in cytoduction screen; respiratory competent before EtBr induced curing of mtDNA cu PMID:32904421
- ATG14: null, systematic mutation set, glycerol carbon source PMID:19751518
- IRC3: null, systematic mutation set, glycerol carbon source PMID:11907266
- RGA1: null, systematic mutation set, glycerol carbon source PMID:19751518
- SNF4: null, systematic mutation set, glycerol carbon source PMID:11907266; null, systematic mutation set, nonfermentable carbon source PMID:32904421
- YPR099C: null, systematic mutation set, glycerol carbon source PMID:11907266
- MRPS8: null, systematic mutation set, glycerol carbon source PMID:11907266; null, systematic mutation set, glycerol carbon source PMID:19751518; null, systematic mutation set, nonfermentable carbon source, class III mutant in cytoduction screen; respiratory competent before EtBr induced curing of mtDNA cu PMID:32904421
- DRS2: null, systematic mutation set, glycerol carbon source PMID:19751518
- HRR25: reduction of function, classical genetics, non-fermentable carbon source, no growth with ethanol or lactate as carbon source; suppressed by PUF3 deletion, exacerbated by PUF3 PMID:32317286
- CBP1: null, systematic mutation set, glycerol carbon source PMID:11907266; null, systematic mutation set, glycerol carbon source PMID:19751518; null, systematic mutation set, nonfermentable carbon source PMID:32904421; 1 more
- PET8: null, systematic mutation set, glycerol carbon source PMID:11907266
- RPL42A: null, systematic mutation set, nonfermentable carbon source PMID:32904421
- VMA4: null, systematic mutation set, glycerol carbon source PMID:11907266; null, systematic mutation set, glycerol carbon source PMID:19751518
- IMP2: null, classical genetics, nonfermentable carbon source (glycerol) PMID:10929718; null, systematic mutation set, glycerol carbon source PMID:11907266; null, systematic mutation set, glycerol carbon source PMID:19751518; 2 more
- HFM1 (DNA helicase): null, systematic mutation set, glycerol carbon source PMID:19751518
- YEA4: null, systematic mutation set, nonfermentable carbon source, class III mutant in cytoduction screen; respiratory competent before EtBr induced curing of mtDNA cu PMID:32904421
- EMC3: null, large-scale survey, nonfermentable carbon source (2% glycerol) PMID:19300474
- HER2: null, classical genetics, nonfermentable carbon source (glycerol) PMID:10929718; null, systematic mutation set, glycerol carbon source PMID:11907266; null, systematic mutation set, glycerol carbon source PMID:19751518; 6 more
- ERG6 (sterol 24-C-methyltransferase): null, systematic mutation set, nonfermentable carbon source, class III mutant in cytoduction screen; respiratory competent before EtBr induced curing of mtDNA cu PMID:32904421
- RIM1: null, systematic mutation set, glycerol carbon source PMID:11907266; null, systematic mutation set, glycerol carbon source PMID:19751518; null, systematic mutation set, nonfermentable carbon source PMID:32904421; 1 more
- MOT2: null, systematic mutation set, glycerol carbon source PMID:11907266
- VMA11: null, systematic mutation set, glycerol carbon source PMID:11907266; null, systematic mutation set, glycerol carbon source PMID:19751518
- CIT1: null, large-scale survey, nonfermentable carbon source (2% glycerol) PMID:19300474
- YKE2: null, systematic mutation set, nonfermentable carbon source PMID:32904421
- COQ4: null, systematic mutation set, glycerol carbon source PMID:11907266; null, systematic mutation set, glycerol carbon source PMID:19751518
- ATP6: null, classical genetics, rich glycerol N3 PMID:19269308; reduction of function, classical genetics PMID:24316278; reduction of function, classical genetics, glycerol/ethanol | permissive temperature (28°C) PMID:29778688; 1 more
- TFB5: null, systematic mutation set, nonfermentable carbon source PMID:32904421; null, systematic mutation set, nonfermentable carbon source, class I mutant in cytoduction screen; respiratory deficient before EtBr induced curing of mtDNA and  PMID:32904421
- PPA2: null, systematic mutation set, glycerol carbon source PMID:11907266; null, systematic mutation set, glycerol carbon source PMID:19751518; null, systematic mutation set, nonfermentable carbon source PMID:32904421; 1 more
- RVS167: null, systematic mutation set, glycerol carbon source PMID:11907266
- DEP1: null, systematic mutation set, glycerol carbon source PMID:19751518
- MRP21: null, systematic mutation set, glycerol carbon source PMID:11907266; null, systematic mutation set, glycerol carbon source PMID:19751518; null, systematic mutation set, nonfermentable carbon source PMID:32904421; 1 more
- SDO1: null, classical genetics PMID:23792098
- YNR025C: null, systematic mutation set, glycerol carbon source PMID:11907266
- AEP3: null, systematic mutation set, glycerol carbon source PMID:11907266; null, classical genetics PMID:14742425; null, systematic mutation set, nonfermentable carbon source PMID:32904421; 1 more
- SAC6 (fimbrin): null, systematic mutation set, glycerol carbon source PMID:11907266; null, systematic mutation set, glycerol carbon source PMID:19751518
- TAM41: reduction of function, classical genetics, YPG, no growth at 28 °C or 36 °C PMID:35321494; reduction of function, classical genetics, YPGE, no growth at 28 °C or 36 °C PMID:35321494
- TUP1: null, systematic mutation set, glycerol carbon source PMID:11907266
- RPL2B: null, systematic mutation set, glycerol carbon source PMID:11907266
- SUV3: null, systematic mutation set, glycerol carbon source PMID:11907266; null, systematic mutation set, nonfermentable carbon source PMID:32904421; null, systematic mutation set, nonfermentable carbon source, class I mutant in cytoduction screen; respiratory deficient before EtBr induced curing of mtDNA and  PMID:32904421
- PIF1: null, classical genetics, nonfermentable carbon source | elevated temperature (37°C), unable to grow on glycerol-containing media at 37°C PMID:8287473; null, systematic mutation set, glycerol carbon source PMID:11907266; null, large-scale survey, nonfermentable carbon source (2% glycerol) PMID:19300474; 3 more
- YGR219W: null, systematic mutation set, glycerol carbon source PMID:11907266; null, systematic mutation set, nonfermentable carbon source PMID:32904421; null, systematic mutation set, nonfermentable carbon source, class I mutant in cytoduction screen; respiratory deficient before EtBr induced curing of mtDNA and  PMID:32904421
- MSF1: null, classical genetics, nonfermentable carbon source (glycerol) PMID:3029120; null, systematic mutation set, glycerol carbon source PMID:11907266; null, systematic mutation set, nonfermentable carbon source PMID:32904421; 1 more
- EXO1: null, systematic mutation set, nonfermentable carbon source, class III mutant in cytoduction screen; respiratory competent before EtBr induced curing of mtDNA cu PMID:32904421
- RPL41B: null, systematic mutation set, nonfermentable carbon source PMID:32904421
- AFG3: null, systematic mutation set, glycerol carbon source PMID:11907266; null, large-scale survey, nonfermentable carbon source (2% glycerol) PMID:19300474; null, systematic mutation set, glycerol carbon source PMID:19751518; 1 more
- CDC73: null, systematic mutation set, nonfermentable carbon source, class III mutant in cytoduction screen; respiratory competent before EtBr induced curing of mtDNA cu PMID:32904421
- YDL114W (short-chain dehydrogenase/reductase): null, systematic mutation set, glycerol carbon source PMID:19751518
- SNF5: null, systematic mutation set, glycerol carbon source PMID:11907266; null, systematic mutation set, glycerol carbon source PMID:19751518
- ATP1: null, systematic mutation set, glycerol carbon source PMID:11907266; null, systematic mutation set, glycerol carbon source PMID:19751518; null, systematic mutation set, nonfermentable carbon source PMID:32904421
- CBP2: null, systematic mutation set, glycerol carbon source PMID:11907266; null, systematic mutation set, glycerol carbon source PMID:19751518; null, systematic mutation set, nonfermentable carbon source PMID:32904421; 1 more
- PET20: null, systematic mutation set, nonfermentable carbon source PMID:32904421
- RDR1: null, systematic mutation set, glycerol carbon source PMID:19751518
- CAT5: null, classical genetics PMID:10760477; null, systematic mutation set, glycerol carbon source PMID:11907266; null, classical genetics PMID:16624818; 4 more
- ACO1: null, systematic mutation set, glycerol carbon source PMID:11907266; null, systematic mutation set, glycerol carbon source PMID:19751518; null, classical genetics, non-fermentable carbon source, unable to grow on media containing ethanol as carbon source PMID:33028849
- ALG3 (dolichyl-P-Man:Man(5)GlcNAc(2)-PP-dolichol alpha-1,3-mannosyltransferase): null, systematic mutation set, glycerol carbon source PMID:19751518
- DSS1: null, classical genetics, nonfermentable carbon source (glycerol) PMID:10929718; null, systematic mutation set, glycerol carbon source PMID:11907266; null, systematic mutation set, glycerol carbon source PMID:19751518; 1 more
- MTM1: null, systematic mutation set, glycerol carbon source PMID:11907266; null, systematic mutation set, nonfermentable carbon source PMID:32904421; null, systematic mutation set, nonfermentable carbon source, class I mutant in cytoduction screen; respiratory deficient before EtBr induced curing of mtDNA and  PMID:32904421
- ERG4: null, systematic mutation set, nonfermentable carbon source, class III mutant in cytoduction screen; respiratory competent before EtBr induced curing of mtDNA cu PMID:32904421

Further genes annotated to more specific terms (86):
- AHA1 (Aha1p)
- AKR1 (palmitoyltransferase AKR1)
- ALG6 (dolichyl-P-Glc:Man(9)GlcNAc(2)-PP-dolichol alpha-1,3-glucosyltransferase)
- ALK2 (protein kinase ALK2)
- ASC1 (40S ribosomal protein RACK1 ASC1)
- ASM4 (FG-nucleoporin ASM4)
- ATG5 (Atg5p)
- ATP8 (F1F0 ATP synthase subunit 8)
- BCY1 (cAMP-dependent protein kinase regulatory subunit BCY1)
- CBC2 (nuclear cap-binding protein subunit CBC2)
- CDC25 (Ras family guanine nucleotide exchange factor CDC25)
- CLA4 (serine/threonine protein kinase CLA4)
- COG6 (Golgi transport complex subunit COG6)
- COX2 (cytochrome c oxidase subunit 2)
- COX3 (cytochrome c oxidase subunit 3)
- CRS1 (cysteine--tRNA ligase)
- CTI6 (Cti6p)
- DBF2 (serine/threonine-protein kinase DBF2)
- EGD1 (Egd1p)
- ELP2 (Elongator subunit ELP2)
- ELP4 (Elongator subunit ELP4)
- ELP6 (Elongator subunit ELP6)
- ERV1 (flavin-linked sulfhydryl oxidase)
- ERV29 (protein ERV29)
- FCY2 (purine-cytosine permease)
- FMP25 (Fmp25p)
- FMT1 (methionyl-tRNA formyltransferase)
- FUR4 (uracil permease)
- HCH1 (Hch1p)
- ICP55 (aminopeptidase)
- IKI3 (Elongator subunit IKI3)
- KRE6 (beta-glucan synthesis-associated protein KRE6)
- LEU5 (coenzyme A transporter)
- MDH2 (malate dehydrogenase MDH2)
- MDM34 (ERMES complex subunit MDM34)
- MDM38 (ribosome-binding protein MDM38)
- MHP1 (Mhp1p)
- MIC60 (Mic60p)
- MIM1 (Mim1p)
- MME1 (Mme1p)
- MMF1 (isoleucine biosynthesis protein MMF1)
- MRH4 (ATP-dependent RNA helicase)
- MSS11 (Mss11p)
- NAT3 (peptide alpha-N-acetyltransferase complex B subunit NAT3)
- NIT2 (deaminated glutathione amidase)
- NKP2 (Nkp2p)
- PDR12 (ATP-binding cassette multidrug transporter PDR12)
- PET9 (ADP/ATP carrier protein PET9)
- PEX5 (Pex5p)
- PGS1 (CDP-diacylglycerol--glycerol-3-phosphate 3-phosphatidyltransferase)
- PKR1 (Pkr1p)
- POP2 (CCR4-NOT core DEDD family RNase subunit POP2)
- POR1 (porin POR1)
- PPM1 (leucine carboxy methyltransferase)
- PUF3 (mRNA-binding protein PUF3)
- QCR6 (ubiquinol--cytochrome-c reductase subunit 6)
- QRI7 (putative N(6)-L-threonylcarbamoyladenine synthase)
- RIM101 (alkaline-responsive transcriptional regulator RIM101)
- RPD3 (histone deacetylase RPD3)
- RPL23B (60S ribosomal protein uL14 RPL23B)
- RPM2 (ribonuclease P)
- RSC2 (Rsc2p)
- SAR1 (Arf family GTPase SAR1)
- SDH6 (Sdh6p)
- SDH7 (Sdh7p)
- SDH8 (Sdh8p)
- SIC1 (cyclin-dependent protein serine/threonine kinase inhibiting protein SIC1)
- SIN3 (transcriptional regulator SIN3)
- SIW14 (putative tyrosine protein phosphatase SIW14)
- SPO21 (Spo21p)
- SRN2 (ESCRT-I subunit protein SRN2)
- SSC1 (Hsp70 family ATPase SSC1)
- STO1 (Sto1p)
- SUP45 (translation termination factor eRF1)
- TCD1 (tRNA threonylcarbamoyladenosine dehydratase)
- TCD2 (tRNA threonylcarbamoyladenosine dehydratase)
- TNA1 (Tna1p)
- TOM20 (TOM complex receptor protein TOM20)
- TOM70 (protein channel TOM70)
- UBI4 (ubiquitin)
- UME6 (DNA-binding transcriptional regulator UME6)
- UPS1 (Ups1p)
- VPS8 (CORVET complex membrane-binding subunit VPS8)
- XRN1 (chromatin-binding exonuclease XRN1)
- YTA6 (putative AAA family ATPase YTA6)
- ZDS1 (Zds1p)
